microRNA set: autophagy (GO:0006914)
Species: Homo sapiens
Database: miEAA, GO Annotations indirect mature

microRNAs (848):
hsa-let-7a-3p, hsa-let-7a-5p, hsa-let-7b-3p, hsa-let-7b-5p, hsa-let-7f-1-3p, hsa-let-7f-2-3p, hsa-miR-1-3p, hsa-miR-100-5p, hsa-miR-101-3p, hsa-miR-101-5p, hsa-miR-103a-3p, hsa-miR-105-5p, hsa-miR-106a-5p, hsa-miR-106b-5p, hsa-miR-107, hsa-miR-10a-5p, hsa-miR-10b-5p, hsa-miR-1180-5p, hsa-miR-1184, hsa-miR-1185-1-3p, hsa-miR-1185-2-3p, hsa-miR-1199-5p, hsa-miR-1204, hsa-miR-1205, hsa-miR-1206,
hsa-miR-1207-5p, hsa-miR-122-5p, hsa-miR-1224-3p, hsa-miR-1225-3p, hsa-miR-1226-3p, hsa-miR-1228-3p, hsa-miR-1228-5p, hsa-miR-1231, hsa-miR-1233-3p, hsa-miR-1233-5p, hsa-miR-1236-3p, hsa-miR-1237-5p, hsa-miR-1238-3p, hsa-miR-1238-5p, hsa-miR-124-3p, hsa-miR-124-5p, hsa-miR-1247-3p, hsa-miR-1249-5p, hsa-miR-1252-3p, hsa-miR-1256, hsa-miR-125a-5p, hsa-miR-125b-1-3p, hsa-miR-125b-5p, hsa-miR-126-5p, hsa-miR-1260a,
hsa-miR-1260b, hsa-miR-1262, hsa-miR-1264, hsa-miR-1266-5p, hsa-miR-1273h-5p, hsa-miR-1277-5p, hsa-miR-1279, hsa-miR-128-3p, hsa-miR-1285-3p, hsa-miR-1289, hsa-miR-129-5p, hsa-miR-1290, hsa-miR-1292-3p, hsa-miR-1292-5p, hsa-miR-1293, hsa-miR-1296-3p, hsa-miR-1296-5p, hsa-miR-1299, hsa-miR-1301-3p, hsa-miR-1301-5p, hsa-miR-1302, hsa-miR-1304-3p, hsa-miR-1305, hsa-miR-1307-3p, hsa-miR-130a-3p,
hsa-miR-130b-3p, hsa-miR-130b-5p, hsa-miR-132-3p, hsa-miR-132-5p, hsa-miR-1323, hsa-miR-1324, hsa-miR-133a-3p, hsa-miR-133b, hsa-miR-1343-3p, hsa-miR-138-2-3p, hsa-miR-141-5p, hsa-miR-142-3p, hsa-miR-142-5p, hsa-miR-143-3p, hsa-miR-143-5p, hsa-miR-145-5p, hsa-miR-146a-3p, hsa-miR-146a-5p, hsa-miR-146b-5p, hsa-miR-149-3p, hsa-miR-149-5p, hsa-miR-150-3p, hsa-miR-150-5p, hsa-miR-151a-5p, hsa-miR-154-5p,
hsa-miR-155-3p, hsa-miR-155-5p, hsa-miR-1587, hsa-miR-15a-5p, hsa-miR-15b-5p, hsa-miR-16-1-3p, hsa-miR-16-2-3p, hsa-miR-16-5p, hsa-miR-17-3p, hsa-miR-17-5p, hsa-miR-181a-2-3p, hsa-miR-181a-3p, hsa-miR-181a-5p, hsa-miR-181b-5p, hsa-miR-181c-5p, hsa-miR-181d-5p, hsa-miR-182-5p, hsa-miR-1827, hsa-miR-183-3p, hsa-miR-183-5p, hsa-miR-185-5p, hsa-miR-186-5p, hsa-miR-187-5p, hsa-miR-18a-3p, hsa-miR-18a-5p,
hsa-miR-18b-5p, hsa-miR-1909-3p, hsa-miR-190a-5p, hsa-miR-190b-5p, hsa-miR-191-5p, hsa-miR-1910-3p, hsa-miR-192-5p, hsa-miR-193b-3p, hsa-miR-194-3p, hsa-miR-195-3p, hsa-miR-195-5p, hsa-miR-196a-5p, hsa-miR-1972, hsa-miR-199a-5p, hsa-miR-19a-3p, hsa-miR-19b-3p, hsa-miR-200a-3p, hsa-miR-203a-3p, hsa-miR-203a-5p, hsa-miR-204-3p, hsa-miR-204-5p, hsa-miR-205-3p, hsa-miR-205-5p, hsa-miR-208a-3p, hsa-miR-208b-3p,
hsa-miR-20a-5p, hsa-miR-20b-5p, hsa-miR-21-5p, hsa-miR-210-3p, hsa-miR-211-3p, hsa-miR-2110, hsa-miR-2113, hsa-miR-2116-3p, hsa-miR-212-3p, hsa-miR-212-5p, hsa-miR-214-3p, hsa-miR-214-5p, hsa-miR-215-5p, hsa-miR-216a-3p, hsa-miR-216a-5p, hsa-miR-216b-3p, hsa-miR-216b-5p, hsa-miR-218-5p, hsa-miR-221-3p, hsa-miR-222-3p, hsa-miR-223-3p, hsa-miR-224-3p, hsa-miR-2278, hsa-miR-23a-5p, hsa-miR-23b-5p,
hsa-miR-24-3p, hsa-miR-2467-3p, hsa-miR-25-3p, hsa-miR-2681-3p, hsa-miR-2681-5p, hsa-miR-26a-1-3p, hsa-miR-26b-5p, hsa-miR-27a-3p, hsa-miR-28-3p, hsa-miR-28-5p, hsa-miR-2909, hsa-miR-296-3p, hsa-miR-296-5p, hsa-miR-299-5p, hsa-miR-29b-2-5p, hsa-miR-300, hsa-miR-301a-3p, hsa-miR-301a-5p, hsa-miR-301b-3p, hsa-miR-301b-5p, hsa-miR-302a-3p, hsa-miR-302a-5p, hsa-miR-302b-3p, hsa-miR-302c-3p, hsa-miR-302c-5p,
hsa-miR-302d-3p, hsa-miR-302e, hsa-miR-3065-3p, hsa-miR-3065-5p, hsa-miR-30a-3p, hsa-miR-30a-5p, hsa-miR-30b-3p, hsa-miR-30b-5p, hsa-miR-30c-1-3p, hsa-miR-30c-2-3p, hsa-miR-30c-5p, hsa-miR-30d-5p, hsa-miR-30e-5p, hsa-miR-31-3p, hsa-miR-31-5p, hsa-miR-3122, hsa-miR-3124-3p, hsa-miR-3125, hsa-miR-3127-5p, hsa-miR-3135b, hsa-miR-3143, hsa-miR-3148, hsa-miR-3158-5p, hsa-miR-3159, hsa-miR-3161,
hsa-miR-3162-5p, hsa-miR-3165, hsa-miR-3167, hsa-miR-3177-5p, hsa-miR-3180, hsa-miR-3180-3p, hsa-miR-3180-5p, hsa-miR-3182, hsa-miR-3185, hsa-miR-3187-3p, hsa-miR-3189-3p, hsa-miR-3189-5p, hsa-miR-3190-5p, hsa-miR-3192-5p, hsa-miR-3196, hsa-miR-3198, hsa-miR-32-3p, hsa-miR-32-5p, hsa-miR-3202, hsa-miR-320a-3p, hsa-miR-320b, hsa-miR-320c, hsa-miR-320d, hsa-miR-320e, hsa-miR-323a-5p,
hsa-miR-324-3p, hsa-miR-324-5p, hsa-miR-328-5p, hsa-miR-329-3p, hsa-miR-329-5p, hsa-miR-330-3p, hsa-miR-331-3p, hsa-miR-335-5p, hsa-miR-338-5p, hsa-miR-339-5p, hsa-miR-33a-5p, hsa-miR-33b-5p, hsa-miR-340-5p, hsa-miR-342-3p, hsa-miR-345-3p, hsa-miR-34a-3p, hsa-miR-34a-5p, hsa-miR-34b-3p, hsa-miR-34c-3p, hsa-miR-3529-3p, hsa-miR-3606-5p, hsa-miR-3609, hsa-miR-361-3p, hsa-miR-361-5p, hsa-miR-3612,
hsa-miR-3613-3p, hsa-miR-3614-5p, hsa-miR-3617-3p, hsa-miR-362-3p, hsa-miR-3620-5p, hsa-miR-3622a-3p, hsa-miR-3622b-3p, hsa-miR-3622b-5p, hsa-miR-363-3p, hsa-miR-363-5p, hsa-miR-3646, hsa-miR-3652, hsa-miR-3658, hsa-miR-3662, hsa-miR-3666, hsa-miR-367-3p, hsa-miR-3671, hsa-miR-3675-3p, hsa-miR-3678-3p, hsa-miR-3679-3p, hsa-miR-3680-5p, hsa-miR-3681-3p, hsa-miR-3688-5p, hsa-miR-3689a-3p, hsa-miR-3689a-5p,
hsa-miR-3689b-3p, hsa-miR-3689b-5p, hsa-miR-3689c, hsa-miR-3689d, hsa-miR-3689e, hsa-miR-3689f, hsa-miR-3691-3p, hsa-miR-371a-5p, hsa-miR-371b-5p, hsa-miR-372-3p, hsa-miR-372-5p, hsa-miR-373-3p, hsa-miR-373-5p, hsa-miR-374a-5p, hsa-miR-375-3p, hsa-miR-376a-3p, hsa-miR-376b-3p, hsa-miR-376c-3p, hsa-miR-377-3p, hsa-miR-377-5p, hsa-miR-378g, hsa-miR-382-3p, hsa-miR-382-5p, hsa-miR-383-3p, hsa-miR-383-5p,
hsa-miR-3912-5p, hsa-miR-3913-5p, hsa-miR-3916, hsa-miR-3918, hsa-miR-3919, hsa-miR-3921, hsa-miR-3922-5p, hsa-miR-3924, hsa-miR-3925-3p, hsa-miR-3925-5p, hsa-miR-3926, hsa-miR-3928-5p, hsa-miR-3929, hsa-miR-3937, hsa-miR-3941, hsa-miR-3945, hsa-miR-3977, hsa-miR-3978, hsa-miR-421, hsa-miR-423-5p, hsa-miR-424-5p, hsa-miR-425-5p, hsa-miR-4252, hsa-miR-4253, hsa-miR-4257,
hsa-miR-4262, hsa-miR-4270, hsa-miR-4271, hsa-miR-4272, hsa-miR-4276, hsa-miR-4278, hsa-miR-4282, hsa-miR-4284, hsa-miR-4286, hsa-miR-4287, hsa-miR-4294, hsa-miR-4295, hsa-miR-4297, hsa-miR-4298, hsa-miR-4303, hsa-miR-4306, hsa-miR-4309, hsa-miR-4310, hsa-miR-432-5p, hsa-miR-4326, hsa-miR-4418, hsa-miR-4421, hsa-miR-4423-5p, hsa-miR-4428, hsa-miR-4429,
hsa-miR-4430, hsa-miR-4433a-3p, hsa-miR-4434, hsa-miR-4435, hsa-miR-4441, hsa-miR-4446-5p, hsa-miR-4447, hsa-miR-4452, hsa-miR-4468, hsa-miR-4471, hsa-miR-4472, hsa-miR-4476, hsa-miR-4478, hsa-miR-4481, hsa-miR-4482-3p, hsa-miR-4483, hsa-miR-4485-5p, hsa-miR-4488, hsa-miR-4492, hsa-miR-4495, hsa-miR-4498, hsa-miR-449b-3p, hsa-miR-4505, hsa-miR-4506, hsa-miR-450a-1-3p,
hsa-miR-4510, hsa-miR-4512, hsa-miR-4516, hsa-miR-4518, hsa-miR-4519, hsa-miR-451b, hsa-miR-452-3p, hsa-miR-4524a-3p, hsa-miR-4528, hsa-miR-4531, hsa-miR-4533, hsa-miR-4534, hsa-miR-4539, hsa-miR-454-3p, hsa-miR-455-3p, hsa-miR-4635, hsa-miR-4638-5p, hsa-miR-4639-3p, hsa-miR-4640-3p, hsa-miR-4640-5p, hsa-miR-4644, hsa-miR-4646-5p, hsa-miR-4648, hsa-miR-4649-3p, hsa-miR-4650-5p,
hsa-miR-4651, hsa-miR-4653-3p, hsa-miR-4653-5p, hsa-miR-4656, hsa-miR-4659a-3p, hsa-miR-4659a-5p, hsa-miR-4659b-3p, hsa-miR-4659b-5p, hsa-miR-466, hsa-miR-4668-3p, hsa-miR-4671-3p, hsa-miR-4672, hsa-miR-4675, hsa-miR-4679, hsa-miR-4680-5p, hsa-miR-4682, hsa-miR-4684-5p, hsa-miR-4685-3p, hsa-miR-4685-5p, hsa-miR-4687-5p, hsa-miR-4690-3p, hsa-miR-4691-3p, hsa-miR-4691-5p, hsa-miR-4693-3p, hsa-miR-4694-5p,
hsa-miR-4695-3p, hsa-miR-4697-3p, hsa-miR-4697-5p, hsa-miR-4698, hsa-miR-4699-5p, hsa-miR-4701-3p, hsa-miR-4701-5p, hsa-miR-4708-3p, hsa-miR-4708-5p, hsa-miR-4709-3p, hsa-miR-4709-5p, hsa-miR-4711-5p, hsa-miR-4712-3p, hsa-miR-4713-5p, hsa-miR-4714-3p, hsa-miR-4719, hsa-miR-4722-5p, hsa-miR-4725-3p, hsa-miR-4726-5p, hsa-miR-4728-5p, hsa-miR-4729, hsa-miR-4733-3p, hsa-miR-4735-3p, hsa-miR-4735-5p, hsa-miR-4736,
hsa-miR-4741, hsa-miR-4743-5p, hsa-miR-4745-5p, hsa-miR-4753-3p, hsa-miR-4753-5p, hsa-miR-4756-3p, hsa-miR-4758-3p, hsa-miR-4758-5p, hsa-miR-4761-5p, hsa-miR-4762-3p, hsa-miR-4763-3p, hsa-miR-4766-5p, hsa-miR-4767, hsa-miR-4768-3p, hsa-miR-4768-5p, hsa-miR-4770, hsa-miR-4772-5p, hsa-miR-4775, hsa-miR-4776-3p, hsa-miR-4778-3p, hsa-miR-4778-5p, hsa-miR-4786-3p, hsa-miR-4786-5p, hsa-miR-4787-5p, hsa-miR-4789-3p,
hsa-miR-4789-5p, hsa-miR-4795-3p, hsa-miR-4795-5p, hsa-miR-4796-3p, hsa-miR-484, hsa-miR-485-5p, hsa-miR-488-3p, hsa-miR-488-5p, hsa-miR-490-3p, hsa-miR-491-5p, hsa-miR-493-5p, hsa-miR-494-3p, hsa-miR-497-5p, hsa-miR-5001-5p, hsa-miR-5003-5p, hsa-miR-500a-3p, hsa-miR-500b-3p, hsa-miR-5010-3p, hsa-miR-503-3p, hsa-miR-504-3p, hsa-miR-504-5p, hsa-miR-505-3p, hsa-miR-505-5p, hsa-miR-5087, hsa-miR-509-3-5p,
hsa-miR-509-5p, hsa-miR-5093, hsa-miR-5094, hsa-miR-511-3p, hsa-miR-513b-3p, hsa-miR-513c-5p, hsa-miR-514b-5p, hsa-miR-5186, hsa-miR-518a-5p, hsa-miR-518c-3p, hsa-miR-5193, hsa-miR-5195-3p, hsa-miR-5196-3p, hsa-miR-5197-5p, hsa-miR-519d-3p, hsa-miR-520a-3p, hsa-miR-520a-5p, hsa-miR-520b-3p, hsa-miR-520c-3p, hsa-miR-520d-3p, hsa-miR-520e-3p, hsa-miR-520f-3p, hsa-miR-520g-3p, hsa-miR-520h, hsa-miR-525-5p,
hsa-miR-526b-3p, hsa-miR-526b-5p, hsa-miR-527, hsa-miR-532-3p, hsa-miR-532-5p, hsa-miR-539-5p, hsa-miR-541-3p, hsa-miR-541-5p, hsa-miR-544a, hsa-miR-544b, hsa-miR-548ac, hsa-miR-548ae-3p, hsa-miR-548ah-3p, hsa-miR-548ah-5p, hsa-miR-548aj-3p, hsa-miR-548am-3p, hsa-miR-548aq-3p, hsa-miR-548bb-3p, hsa-miR-548c-3p, hsa-miR-548d-3p, hsa-miR-548e-5p, hsa-miR-548h-3p, hsa-miR-548j-3p, hsa-miR-548m, hsa-miR-548o-3p,
hsa-miR-548s, hsa-miR-548u, hsa-miR-548v, hsa-miR-548x-3p, hsa-miR-548z, hsa-miR-552-5p, hsa-miR-555, hsa-miR-5579-5p, hsa-miR-5581-5p, hsa-miR-5582-3p, hsa-miR-5583-3p, hsa-miR-5584-5p, hsa-miR-5586-3p, hsa-miR-5587-3p, hsa-miR-5587-5p, hsa-miR-5589-5p, hsa-miR-5590-3p, hsa-miR-5590-5p, hsa-miR-564, hsa-miR-5680, hsa-miR-5681a, hsa-miR-5681b, hsa-miR-5685, hsa-miR-5693, hsa-miR-5696,
hsa-miR-5698, hsa-miR-5699-3p, hsa-miR-5699-5p, hsa-miR-5702, hsa-miR-5703, hsa-miR-571, hsa-miR-5787, hsa-miR-586, hsa-miR-588, hsa-miR-591, hsa-miR-593-3p, hsa-miR-595, hsa-miR-599, hsa-miR-603, hsa-miR-605-5p, hsa-miR-606, hsa-miR-607, hsa-miR-6077, hsa-miR-608, hsa-miR-6086, hsa-miR-6088, hsa-miR-612, hsa-miR-6124, hsa-miR-6127, hsa-miR-6128,
hsa-miR-6129, hsa-miR-6130, hsa-miR-6132, hsa-miR-6133, hsa-miR-6134, hsa-miR-615-3p, hsa-miR-616-5p, hsa-miR-622, hsa-miR-624-3p, hsa-miR-628-3p, hsa-miR-636, hsa-miR-638, hsa-miR-644a, hsa-miR-646, hsa-miR-648, hsa-miR-6499-3p, hsa-miR-6499-5p, hsa-miR-650, hsa-miR-6500-3p, hsa-miR-6501-3p, hsa-miR-6501-5p, hsa-miR-6502-3p, hsa-miR-6502-5p, hsa-miR-6507-5p, hsa-miR-6509-3p,
hsa-miR-651-5p, hsa-miR-6511a-5p, hsa-miR-6513-5p, hsa-miR-6514-3p, hsa-miR-6514-5p, hsa-miR-6515-5p, hsa-miR-6516-5p, hsa-miR-652-5p, hsa-miR-653-5p, hsa-miR-654-5p, hsa-miR-655-5p, hsa-miR-659-3p, hsa-miR-660-3p, hsa-miR-663a, hsa-miR-665, hsa-miR-668-5p, hsa-miR-670-3p, hsa-miR-6722-3p, hsa-miR-6724-5p, hsa-miR-6729-3p, hsa-miR-6730-5p, hsa-miR-6731-5p, hsa-miR-6732-3p, hsa-miR-6733-3p, hsa-miR-6736-5p,
hsa-miR-6740-3p, hsa-miR-6741-3p, hsa-miR-6741-5p, hsa-miR-6745, hsa-miR-6748-3p, hsa-miR-6749-3p, hsa-miR-6750-5p, hsa-miR-6751-3p, hsa-miR-6751-5p, hsa-miR-6752-5p, hsa-miR-6753-3p, hsa-miR-6753-5p, hsa-miR-6754-5p, hsa-miR-6756-5p, hsa-miR-6758-5p, hsa-miR-6760-3p, hsa-miR-6760-5p, hsa-miR-6765-3p, hsa-miR-6766-5p, hsa-miR-6769a-5p, hsa-miR-6769b-5p, hsa-miR-6773-5p, hsa-miR-6776-5p, hsa-miR-6778-5p, hsa-miR-6779-3p,
hsa-miR-6779-5p, hsa-miR-6780a-3p, hsa-miR-6780a-5p, hsa-miR-6780b-5p, hsa-miR-6783-3p, hsa-miR-6783-5p, hsa-miR-6785-5p, hsa-miR-6788-5p, hsa-miR-6789-5p, hsa-miR-6792-3p, hsa-miR-6793-3p, hsa-miR-6794-3p, hsa-miR-6795-5p, hsa-miR-6796-3p, hsa-miR-6797-5p, hsa-miR-6799-5p, hsa-miR-6802-3p, hsa-miR-6803-5p, hsa-miR-6806-3p, hsa-miR-6807-5p, hsa-miR-6808-5p, hsa-miR-6809-3p, hsa-miR-6809-5p, hsa-miR-6811-3p, hsa-miR-6814-5p,
hsa-miR-6816-5p, hsa-miR-6817-3p, hsa-miR-6818-3p, hsa-miR-6822-3p, hsa-miR-6822-5p, hsa-miR-6823-5p, hsa-miR-6824-5p, hsa-miR-6825-5p, hsa-miR-6826-5p, hsa-miR-6829-5p, hsa-miR-6833-3p, hsa-miR-6835-5p, hsa-miR-6836-5p, hsa-miR-6837-5p, hsa-miR-6838-5p, hsa-miR-6842-5p, hsa-miR-6843-3p, hsa-miR-6845-3p, hsa-miR-6847-3p, hsa-miR-6848-3p, hsa-miR-6849-3p, hsa-miR-6851-5p, hsa-miR-6853-3p, hsa-miR-6856-3p, hsa-miR-6856-5p,
hsa-miR-6859-5p, hsa-miR-6861-5p, hsa-miR-6862-5p, hsa-miR-6869-5p, hsa-miR-6873-3p, hsa-miR-6875-3p, hsa-miR-6876-5p, hsa-miR-6878-5p, hsa-miR-6879-3p, hsa-miR-6880-5p, hsa-miR-6881-3p, hsa-miR-6881-5p, hsa-miR-6882-5p, hsa-miR-6883-5p, hsa-miR-6884-3p, hsa-miR-6884-5p, hsa-miR-6885-5p, hsa-miR-6887-5p, hsa-miR-6890-3p, hsa-miR-6891-3p, hsa-miR-6893-5p, hsa-miR-6895-3p, hsa-miR-6895-5p, hsa-miR-7-1-3p, hsa-miR-7-2-3p,
hsa-miR-7-5p, hsa-miR-7106-5p, hsa-miR-7107-3p, hsa-miR-7109-5p, hsa-miR-7110-3p, hsa-miR-7110-5p, hsa-miR-7111-3p, hsa-miR-7112-3p, hsa-miR-7114-3p, hsa-miR-7150, hsa-miR-7152-5p, hsa-miR-7153-5p, hsa-miR-7156-3p, hsa-miR-7157-5p, hsa-miR-7159-3p, hsa-miR-7159-5p, hsa-miR-7160-5p, hsa-miR-7161-3p, hsa-miR-7161-5p, hsa-miR-7162-3p, hsa-miR-744-3p, hsa-miR-744-5p, hsa-miR-759, hsa-miR-760, hsa-miR-762,
hsa-miR-766-3p, hsa-miR-766-5p, hsa-miR-7847-3p, hsa-miR-7850-5p, hsa-miR-7851-3p, hsa-miR-7853-5p, hsa-miR-7854-3p, hsa-miR-7977, hsa-miR-7978, hsa-miR-8055, hsa-miR-8057, hsa-miR-8059, hsa-miR-8063, hsa-miR-8064, hsa-miR-8065, hsa-miR-8068, hsa-miR-8069, hsa-miR-8070, hsa-miR-8071, hsa-miR-8075, hsa-miR-8077, hsa-miR-8082, hsa-miR-8085, hsa-miR-8087, hsa-miR-8485,
hsa-miR-873-5p, hsa-miR-875-3p, hsa-miR-876-5p, hsa-miR-877-3p, hsa-miR-877-5p, hsa-miR-887-5p, hsa-miR-888-5p, hsa-miR-891a-3p, hsa-miR-892c-5p, hsa-miR-9-5p, hsa-miR-92a-1-5p, hsa-miR-92a-2-5p, hsa-miR-92a-3p, hsa-miR-92b-3p, hsa-miR-93-5p, hsa-miR-935, hsa-miR-937-5p, hsa-miR-940, hsa-miR-95-5p, hsa-miR-9500, hsa-miR-96-5p, hsa-miR-98-3p, hsa-miR-98-5p
